GO term: oxytocin receptor binding
Species: Sus scrofa
Database: Gene Ontology annotations
Description: Binding to an oxytocin receptor.
Identifier: GO:0031855
Parent terms: is a G protein-coupled receptor binding
Aspect: molecular function
Evidence codes: IBA biological aspect of ancestor

Genes annotated directly (1):
- OXT (oxytocin/neurophysin I prepropeptide): enables, IBA
